Phenotype: cell-cell junction organization
Species: Danio rerio
Database: ZFIN single-gene phenotypes, by affected structure or process
Description: A process that is carried out at the cellular level which results in the assembly, arrangement of constituent parts, or disassembly of a cell-cell junction. A cell-cell junction is a specialized region of connection between two cells.
Identifier: GO:0045216
Synonyms: cell-cell junction assembly and maintenance; cell-cell junction organisation; intercellular junction assembly and maintenance
Parent terms: is a cell junction organization
Child terms with annotated genes: desmosome organization (1); cell-cell junction assembly (10); adherens junction organization (5); cell-cell junction maintenance (2); tight junction organization (2)
Aspect: biological process

Genes whose perturbation gives this phenotype (1):
- nrarpa (NOTCH regulated ankyrin repeat protein a): (disrupted) y1Tg + MO1-nrarpa ZDB-PUB-090123-14

Further genes annotated to more specific terms (13):
- dsc2l (desmocollin 2 like)
- crb2a (crumbs cell polarity complex component 2a)
- myo5b (myosin VB)
- pals1a (protein associated with LIN7 1, MAGUK p55 family member a)
- prnpb (prion protein b)
- rhs
- rras (RAS related)
- epcam (epithelial cell adhesion molecule)
- msna (moesin a)
- apol1 (apolipoprotein L1)
- ptprb (protein tyrosine phosphatase receptor type b)
- rab11ba (RAB11B, member RAS oncogene family, a)
- rab11a (RAB11a, member RAS oncogene family)
